Plasma Lipoprotein Clearance
Homo sapiens, Enrichr library Reactome Pathways 2024

Set type: genes taking part in a curated pathway
Resource: https://reactome.org/download-data

Genes (37):
- AMN (amnion associated transmembrane protein)
- AP2A1 (adaptor related protein complex 2 subunit alpha 1)
- AP2A2 (adaptor related protein complex 2 subunit alpha 2)
- AP2B1 (adaptor related protein complex 2 subunit beta 1)
- AP2M1 (adaptor related protein complex 2 subunit mu 1)
- AP2S1 (adaptor related protein complex 2 subunit sigma 1)
- APOA1 (apolipoprotein A1)
- APOB (apolipoprotein B)
- APOBR (apolipoprotein B receptor)
- APOC1 (apolipoprotein C1)
- APOC4 (apolipoprotein C4)
- APOE (apolipoprotein E)
- CES3 (carboxylesterase 3)
- CLTA (clathrin light chain A)
- CLTC (clathrin heavy chain)
- CUBN (cubilin)
- HDLBP (high density lipoprotein binding protein)
- LDLR (low density lipoprotein receptor)
- LDLRAP1 (low density lipoprotein receptor adaptor protein 1)
- LIPA (lipase A, lysosomal acid type)
- LIPC (lipase C, hepatic type)
- LSR (lipolysis stimulated lipoprotein receptor)
- MYLIP (myosin regulatory light chain interacting protein)
- NCEH1 (neutral cholesterol ester hydrolase 1)
- NPC1 (NPC intracellular cholesterol transporter 1)
- NPC2 (NPC intracellular cholesterol transporter 2)
- NR1H2 (nuclear receptor subfamily 1 group H member 2)
- NR1H3 (nuclear receptor subfamily 1 group H member 3)
- PCSK9 (proprotein convertase subtilisin/kexin type 9)
- RPS27A (ribosomal protein S27a)
- SCARB1 (scavenger receptor class B member 1)
- SOAT1 (sterol O-acyltransferase 1)
- SOAT2 (sterol O-acyltransferase 2)
- UBA52 (ubiquitin A-52 residue ribosomal protein fusion product 1)
- UBB (ubiquitin B)
- UBC (ubiquitin C)
- VLDLR (very low density lipoprotein receptor)
